# Vaccinia virus 70kDa small subunit of early gene transcription factor VETF (gene: D6R)

Organism: Homo sapiens
Source: Enrichr library Virus-Host PPI P-HIPSTer 2020
Set type: human proteins that interact, or are predicted to interact, with a virus or viral protein
Resource: http://phipster.org/

Genes (40):
APP ARRB2 ATM BAG3 BRCA1 CDK2 CHD1 CHD1L CHD2 DDX3X EIF4A1 EIF4A2 EIF4A3 ELAVL1 EP300 EP400 ERCC6L2 ESR1 GRB2 INO80 MAGOH PABPC1 PKM PSMD4 RB1
RBL1 RBL2 RECQL SMARCA4 SMARCA5 SMARCAD1 SMARCAL1 STAT1 TERF1 TERF2 VCP YWHAG YWHAQ YWHAZ ZRANB3
